Gene set: regulation of organelle assembly (GO:1902115)
Species: Caenorhabditis elegans
Database: WormEnrichr library GO Biological Process GeneRIF Predicted zscore
Set type: genes predicted for the term from their co-expression with genes already linked to it

Genes (200):
aat-3, aex-3, ama-1, ani-1, anoh-2, apa-2, apr-1, arid-1, atg-9, attf-3, B0198.3, B0511.12, bltp-2, bris-1, bug-1, C06B8.7, cam-1, cbp-1, ccr-4, cdh-1, cdh-4, ceh-44, cfi-1, chc-1, chd-3,
chd-7, cip-2A, clec-78, clh-5, cls-3, cnk-1, cnt-2, coh-1, crb-1, csk-1, daf-1, daf-19, daf-3, ddr-2, denn-4, dgk-1, dhhc-8, dip-2, dock-11, dpy-21, dpy-28, efn-4, efr-3, egl-27, F41H10.3,
F46H5.4, F54C8.6, F56C9.10, fmi-1, fmil-1, fnip-2, fzr-1, gck-4, gei-8, gex-2, gogo-1, grld-1, hecd-1, hgap-2, hmp-2, hpo-11, hrpr-1, hrpu-1, ing-3, itsn-1, jac-1, jmjd-2, K09F5.6, K10C3.4, kin-4,
lat-1, let-526, let-711, let-765, lgl-1, lin-13, lin-36, lin-59, lrch-1, lrk-1, lst-6, M01B12.4, mab-20, maco-1, madd-2, magi-1, magu-1, mcd-1, mel-11, mep-1, mig-38, mrck-1, mtm-3, nhl-2, nhr-71,
nlr-1, noca-1, npp-10, npp-3, nsf-1, par-3, pcf-11, phf-10, phkb-1, pis-1, plx-1, plx-2, pqe-1, pqn-20, pqn-41, pqn-59, pqn-65, pqn-87, ptp-3, R04E5.8, rbc-1, rbc-2, rga-4, rga-9, rig-4,
rin-1, rme-6, rpm-1, sam-10, sax-2, sax-3, sax-7, scc-2, sdc-3, set-16, set-19, set-26, sma-9, snf-6, snrp-200, sop-2, sop-3, spc-1, spk-1, src-1, srgp-1, ssl-1, sumv-1, sup-17, sur-2,
syd-1, syg-1, syg-2, T04C9.1, tam-1, ten-1, tlk-1, tmem-131, toca-1, toe-4, tol-1, top-2, trpp-9, tsct-2, tub-2, twk-2, ubr-5, unc-16, unc-2, unc-26, unc-33, unc-34, unc-40, unc-44, unc-51,
unc-70, unc-71, unc-73, vab-1, vps-15, vps-50, wdfy-3, wnk-1, wve-1, xpo-1, Y39G10AR.11, Y43F8C.3, Y48G1C.8, Y50D7A.8, Y54G2A.26, Y64G10A.7, Y75B8A.13, Y77E11A.7, Y79H2A.3, zag-1, zfh-2, zfp-1, ZK287.1, ZK688.5, zoo-1
